GO term: L-glutamate N-acetyltransferase activity, acting on acetyl-L-ornithine as donor
Species: Saccharomyces cerevisiae S288C
Database: Gene Ontology annotations
Description: Catalysis of the reaction: N2-acetyl-L-ornithine + L-glutamate = N-acetyl-L-glutamate + L-ornithine.
Identifier: GO:0004358
Synonyms: 2-N-acetyl-L-ornithine:L-glutamate N-acetyltransferase activity; acetyl-L-glutamate:acetyl-L-ornithine transacetylase activity; acetylglutamate-acetylornithine transacetylase activity; acetylglutamic-acetylornithine transacetylase activity; acetylornithine glutamate acetyltransferase activity; alpha-N-acetyl-L-ornithine:L-glutamate N-acetyltransferase activity
Parent terms: is a L-amino-acid N-acetyltransferase activity
Aspect: molecular function
Evidence codes: IEA electronic annotation; RCA reviewed computational analysis

Genes annotated directly (1):
- ARG7 (glutamate N-acetyltransferase): enables, IEA; RCA (part of L-arginine biosynthetic process; occurs in cytosol; has input L-glutamate(1-); has input N(2)-acetyl-L-ornithine zwitterion; has output N-acetyl-L-glutamate(2-))
